# fucosyltransferase activity

Organism: Xenopus tropicalis
Source: Gene Ontology annotations
Aspect: molecular function
Evidence codes: IEA electronic annotation

Catalysis of the transfer of a fucosyl group to an acceptor molecule, typically another carbohydrate or a lipid.

Genes annotated directly: enables, IEA (16):
fut1, fut2, fut3, fut4, fut5, fut6, fut6.2, fut7, fut9, LOC100485897, LOC100487812, LOC100497569, LOC100497863, LOC100498016, pofut3, pofut4

Further genes annotated to more specific terms (3):
pofut1, pofut2, fut8

Identifier: GO:0008417
Parent terms: is a hexosyltransferase activity
Child terms with annotated genes: 3-galactosyl-N-acetylglucosaminide 4-alpha-L-fucosyltransferase activity (1); alpha-(1,2)-fucosyltransferase activity (4); alpha-(1->3)-fucosyltransferase activity (12); alpha-(1->6)-fucosyltransferase activity (1); peptide-O-fucosyltransferase activity (4)
